Organism: Homo sapiens
Source: DISEASES (Jensen lab), knowledge channel; confidence from 1 to 5

Genes annotated directly (1):
- FGFR1 (fibroblast growth factor receptor 1): confidence 5, MedlinePlus

Term: osteoglophonic dysplasia
An osteochondrodysplasia characterized by rhizomelic dwarfism, craniosynostosis, prominent supraorbital ridge, depressed nasal bridge, nonossifying bone lesions, and multiple unerupted teeth that has material basis in heterozygous missense mutation in the FGFR1 gene on chromosome 8p11.23.
Identifier: DOID:0111532
Synonyms: Fairbank-Keats syndrome; OGD; osteoglophonic dwarfism
Parent terms: is a autosomal dominant disease; is a osteochondrodysplasia
